Phenotype: abnormal paired-pulse ratio
Species: Mus musculus
Database: Mouse Genome Informatics, Mammalian Phenotype annotations of single-gene genotypes
Description: any anomaly in the response of central synapses when activated twice in rapid succession as expressed by the ratio of the amplitude of the second response to the first response
Identifier: MP:0014252
Synonyms: abnormal paired pulse ratio; abnormal PPR
Parent terms: is a abnormal synaptic transmission
Child terms with annotated genes: decreased paired-pulse ratio (5); increased paired-pulse ratio (2)

Genes whose perturbation gives this phenotype (1):
- Ythdf1 (YTH N6-methyladenosine RNA binding protein 1): Ythdf1<em1Chhe>/Ythdf1<em1Chhe> PMID:30401835

Further genes annotated to more specific terms (7):
Btbd9, Rimbp2, Scn1a, Kcna1, Ryr2, Trap1, Shank3
